# Adenylosuccinase deficiency

Organism: Homo sapiens
Source: Enrichr library Rare Diseases AutoRIF ARCHS4 Predictions
Set type: genes associated with a disease
Resource: https://amp.pharm.mssm.edu/geneshot/

Genes (200):
AARS1, ABCE1, ADRM1, AHCY, AK2, ALYREF, ARHGAP11A, ATAD3A, BUB1B, C1QBP, CAD, CARM1, CCDC86, CCNA2, CCT3, CCT4, CCT5, CCT6A, CCT7, CCT8, CDC20, CDC25A, CDC45, CDC6, CDCA5,
CNOT1, CSE1L, CTPS1, DARS2, DAZAP1, DDX21, DDX54, DHX37, DHX9, DKC1, E2F1, EIF3B, EIF3C, EIF4G1, EIF4H, EIF5A, ENO1, EPRS1, ETF1, EXO1, FANCI, FASTKD4, FEN1, FKBP4, G3BP1,
GANAB, GART, GATAD2A, GCN1, GNPNAT1, GRWD1, HASPIN, HDAC1, HDGF, HEATR1, HNRNPAB, HNRNPC, HNRNPF, HNRNPL, HSP90AB1, HSPA9, HSPD1, IARS1, ICMT, ILF2, ILF3, IMPDH2, INCENP, IPO4, IPO5,
IPO7, IRAK1, JPT2, KARS1, KHSRP, KIF2C, KIFC1, KPNB1, LARP1, LMNB1, LMNB2, LONP1, LRPPRC, LRRC59, MCM2, MCM3, MCM4, MCM5, MCM7, MDH2, MRPL37, MTHFD1, MTHFD2, MYBBP1A, MYBL2,
NAA50, NACC1, NCAPD2, NCAPD3, NCAPG2, NCAPH, NDC1, NME2, NOB1, NOC2L, NOLC1, NOP14, NOP2, NPM1, NPM3, NSUN2, NUP153, NUP188, NUP205, PA2G4, PABPC4, PAICS, PARP1, PCNA, PDCD11,
PDIA6, PES1, PGAM1, PHB1, PHB2, PHF19, PKM, PLCB3, PLK1, POLD1, PPIA, PPIF, PPM1G, PRELID1, PRKDC, PRMT1, PRMT5, PRPF19, PRPF8, PRPS1, PSMD2, PSME3, PTBP1, PYCR1, RAN,
RANBP1, RANGAP1, RCC1, RCC2, RFC3, RFWD3, RRP1B, RUMY4, SAE1, SERBP1, SF3B3, SHCBP1, SHMT2, SLC1A5, SLC25A5, SLC7A1, SMC1A, SMPD4, SND1, SNRPA, SNRPB, SPAG5, SRPK1, SRSF1, SSRP1,
STIP1, SYNCRIP, TARS1, TCF19, TFDP1, THOP1, TK1, TPX2, TRAP1, TRIM28, TSR1, TUFM, U2AF2, URB2, VARS1, VCP, VDAC1, WDR5, WDR77, XPO5, XPOT, XRCC5, XRCC6, YARS1, YBX1
